# abnormal hair cycle anagen phase

Organism: Mus musculus
Source: Mouse Genome Informatics, Mammalian Phenotype annotations of single-gene genotypes

anomaly in the growth phase of the hair cycle

Genes whose perturbation gives this phenotype (16):
- Gk5 (glycerol kinase 5): Gk5<m1Btlr>/Gk5<m1Btlr> PMID:28607088
- Tbk1 (TANK-binding kinase 1): Tbk1<tm1.1Lex>/Tbk1<tm1.1Lex> PMID:20651301
- ba (bare): ba/ba
- Nom1 (nucleolar protein with MIF4G domain 1): Nom1<tm1a(KOMP)Wtsi>/Nom1<+> PMID:25340873
- Rassf9 (Ras association (RalGDS/AF-6) domain family (N-terminal) member 9): Rassf9<Tg(PDLIM7*)2Cml>/Rassf9<Tg(PDLIM7*)2Cml> PMID:21445300
- Gsdma3 (gasdermin A3): Gsdma3<Rim3>/Gsdma3<+> PMID:17572385
- Nsun2 (NOL1/NOP2/Sun domain family member 2): Nsun2<Gt(D014D11)Wrst>/Nsun2<Gt(D014D11)Wrst> PMID:22144916; Nsun2<tm1a(EUCOMM)Wtsi>/Nsun2<tm1a(EUCOMM)Wtsi> PMID:24652767; Nsun2<tm1a(EUCOMM)Wtsi>/Nsun2<tm1a(EUCOMM)Wtsi> PMID:25340873
- Clock (clock circadian regulator): Clock<m1Jt>/Clock<m1Jt> PMID:19629164
- Trpc4ap (transient receptor potential cation channel, subfamily C, member 4 associated protein): Trpc4ap<tm1a(KOMP)Wtsi>/Trpc4ap<+> PMID:25340873
- Dgat1 (diacylglycerol O-acyltransferase 1): Dgat1<tm1Far>/Dgat1<tm1Far> PMID:19028692
- Nf1 (neurofibromin 1): Nf1<tm1a(KOMP)Wtsi>/Nf1<+> PMID:25340873
- Dsg4 (desmoglein 4): Dsg4<lah>/Dsg4<lah> PMID:8752833
- Fgf5 (fibroblast growth factor 5): Fgf5<go-Y>/Fgf5<go-Y>
- Lmna (lamin A): Lmna<Dhe>/Lmna<Dhe> PMID:20376364
- Acer1 (alkaline ceramidase 1): Acer1<tm1(KOMP)Vlcg>/Acer1<tm1(KOMP)Vlcg> PMID:29056331
- Bmal1 (basic helix-loop-helix ARNT like 1): Bmal1<tm1Bra>/Bmal1<tm1Bra> PMID:19629164

Further genes annotated to more specific terms (2):
- Fa2h (fatty acid 2-hydroxylase)
- Sgk3 (serum/glucocorticoid regulated kinase 3)

Identifier: MP:0008858
Parent terms: is a abnormal hair cycle
Child terms with annotated genes: delayed exit from anagen phase (1); early exit from anagen phase (1)
